Curated Gene Ontology annotations of one organism
Evidence codes: ISS sequence or structural similarity

G protein-coupled opsin signaling pathway (biological process, GO:0016056)
- RHO (Rhodopsin): involved in, ISS

absorption of visible light (biological process, GO:0016038)
- RHO: involved in, ISS

phototransduction, visible light (biological process, GO:0007603)
- RHO: involved in, ISS

transducin-mediated opsin signaling pathway (biological process, GO:0141190)
- RHO: involved in, ISS

membrane (cellular component, GO:0016020)
- RHO: located in, ISS

photoreceptor disc membrane (cellular component, GO:0097381)
- RHO: located in, ISS

photoreceptor inner segment membrane (cellular component, GO:0060342)
- RHO: located in, ISS

photoreceptor outer segment membrane (cellular component, GO:0042622)
- RHO: located in, ISS

plasma membrane (cellular component, GO:0005886)
- RHO: located in, ISS

11-cis retinal binding (molecular function, GO:0005502)
- RHO: enables, ISS

G protein-coupled photoreceptor activity (molecular function, GO:0008020)
- RHO: enables, ISS

Organism: Mesoplodon bidens
